Organism: Homo sapiens
Source: ChEA3 tissue library, hematopoietic
Content: genes co-expressed with the factor in samples of this tissue

Co-expressed genes (300):
ZNF598, SDF4, NELFB, KLF16, DAZAP1, SF3A2, RALY, AKT1, ARHGDIA, SCAF1, MAZ, TRAF7, YKT6, ATXN2L, REXO1, HNRNPL, ANAPC2, ACTN4, DVL1, U2AF2, PRRC2A, ZNF865, ERF, ZNF777, DCAF15,
TELO2, KHSRP, BAG6, DPP7, MGAT4B, SCRIB, LMF2, PPDPF, GNB2, PTBP1, PRR12, UBALD1, NDOR1, HNRNPUL1, UBE2M, NACC1, PNPLA2, GANAB, HDGF, ZNF768, TSC22D4, SART1, TMEM259, SENP3, RPS2,
CENPB, INPPL1, PIEZO1, LRFN4, AJM1, MTA1, RBM42, FBXL19, CAPN15, SLC4A2, PPP6R1, MAP7D1, ABHD17A, GSK3A, PCSK4, GJD3, EIF4H, ESRRA, HSF1, DGKZ, NEURL4, FURIN, UBE2S, MTSS2, CLCN7,
SCYL1, P4HB, PKN1, HNRNPUL2-BSCL2, EEF2, CCDC106, SLC52A2, ATXN7L3, CHPF2, PGAP6, ELK1, RAB40C, RAB35, RP11-958N24.1, PSMD3, TLE5, ZNF513, RAB5C, SLC38A10, TMUB1, ABHD16B, INO80E, CLPTM1, CALM3, ZBTB12,
HMGA1, NUCB1, CEP131, DGCR2, LAMP1, SLC75A1, SEC61A1, NFE2L1, CSNK1G2, ATAD3A, H2AX, SREBF1, AC005943.2, APH1A, CNOT3, CIC, VARS1, MTA2, PPP1R9B, USF2, NCOR2, RP11-343C2.11, WDTC1, MAF1, LMNB2,
RPS6KA4, BTBD2, MID1IP1, AP3D1, EMD, FZR1, PRPF19, NFKBIL1, CARM1, NUP210, PLEKHM2, ZDHHC8, ACAP3, AP1S1, RPS2P5, ZNF219, EIF5A, USP19, HDAC10, ACADVL, GRINA, IRAK1, HIRA, GRK2, INTS1,
AP2A1, TTLL12, SH3BP5L, PPP1R12C, KCNAB2, TRIM28, RP11-1212A22.1, FBRS, NSMF, OSBPL5, FKBP8, SUN2, STUB1, KDM5C, DNM2, ARHGEF2, ARFGAP1, CLASRP, NOP9, ILF3, STRN4, FLNA, PKD1P1, SSBP4, DDX54,
RP11-5A19.5, SLC25A10, SLC7A5, EIF4G1, SH3GLB2, SBNO2, NECTIN2, CHMP4B, PCNX3, DNAJC5, KIFC2, FDXR, CDC34, PDAP1, LASP1, PARVG, PPP6R2, TMEM250, SNAPC2, PCBP1, IMPDH1, BOP1, FGFRL1, NCLN, PBX2,
MARK2, SF3A1, ZNF787, PTPN23, UBTF, PPP4C, KLHL17, GNB1, ATP1A1, USP20, IDH2, RECQL4, HMG20B, CAPN1, MAN2B1, SYMPK, SURF4, RPL28, SREBF2, CPSF7, NOP53, RAC3, PFKL, TSR3, QSOX1,
CLSTN1, CFL1, SRRT, ATN1, CLUH, ARHGAP33, PPAN-P2RY11, PPP1R14B, LONP1, MTCH1, GRK6, SLC39A7, MOGS, RAVER1, USP5, SBF1, OR6L1P, TMEM129, TPRN, OPLAH, CDK16, TMEM102, ZC3H3, PCYT2, FBRSL1,
AC234582.1, OR5M1, CTC-281F24.5, TNRC18, ECI1, ISY1-RAB43, ZNF316, G6PD, CYBA, RP11-23J18.1, HNRNPFP1, PNPLA6, VAT1, KIFC1, TBC1D9B, SNRNP70, RHOT2, UPF1, KIAA2013, TAOK2, YBX1, ATP13A1, BSG, LSM14B, LTB4R2,
LRRC59, ARF5, RPS24, SLC1A5, HYOU1, WDR5, POLRMT, EIF4A1, MBD6, PHRF1, INO80B-WBP1, CPSF1, FBXW5, CHERP, ATP2A2, PKMYT1, FSCN1, ARHGAP4, DUS3L, STK11, ZYX, OGFR, DYNC2I2, DOT1L, LTBP4

Transcription factor: SLC2A4RG (SLC2A4 regulator)
